Disease: enhanced S-cone syndrome
Species: Homo sapiens
Database: GenCC gene-disease validity submissions
Identifier: MONDO:0100288

Genes (2):
- NR2E3 (nuclear receptor subfamily 2 group E member 3): strong (autosomal recessive, Labcorp Genetics (formerly Invitae)) PMID:15453866 PMID:15459973; strong (autosomal recessive, Laboratory for Molecular Medicine); definitive (autosomal recessive, G2P) PMID:10655056 PMID:12963616; definitive (autosomal recessive, ClinGen) PMID:10655056 PMID:11071390; 1 more
- NRL (neural retina leucine zipper): definitive (autosomal recessive, Ambry Genetics)
